Disease: familial adenomatous polyposis 1
Species: Homo sapiens
Database: Alliance of Genome Resources disease annotations
Description: A familial adenomatous polyposis that is characterized by predisposition to cancer and that has material basis in heterozygous mutation in the APC gene on chromosome 5q22. Affected individuals usually develop hundreds to thousands of adenomatous polyps of the colon and rectum, a small proportion of which will progress to colorectal carcinoma if not surgically treated.
Identifier: DOID:0080409
Synonyms: adenocarcinoma in adenomatous polyposis coli; FAP1
Parent terms: is a familial adenomatous polyposis; is a autosomal dominant disease
Evidence codes: IAGP association of genotype and phenotype; IEA electronic annotation

Associated genes (2):
- APC (APC regulator of Wnt signaling pathway): implicated via orthology, IEA based on Apc (Dme), Apc2 (Dme) | implicated, IAGP
- APC2 (APC regulator of Wnt signaling pathway 2): implicated via orthology, IEA based on Apc (Dme), Apc2 (Dme)
